# MR24

Organism: Homo sapiens
Source: Probes & Drugs

Targets (4):
- CSNK1E (casein kinase 1 epsilon): cellular pActivity 4.75
- SIK2 (salt inducible kinase 2): cellular pActivity 5.13
- STK24 (serine/threonine kinase 24): inhibitor; cellular pActivity 7.16
- STK26 (serine/threonine kinase 26): inhibitor; cellular pActivity 6.23
